# RISC complex

Organism: Xenopus laevis
Source: Gene Ontology annotations
Aspect: cellular component
Evidence codes: IEA electronic annotation; ISS sequence or structural similarity

A ribonucleoprotein complex that contains members of the Argonaute family of proteins, small interfering RNAs (siRNAs) or microRNAs (miRNAs), and miRNA or siRNA-complementary mRNAs, in addition to a number of accessory factors. The RISC complex is involved in posttranscriptional repression of gene expression through downregulation of translation or induction of mRNA degradation.

Genes annotated directly (3):
- tarbp2.L (TARBP2 subunit of RISC loading complex L homeolog): part of, ISS; IEA
- ago2.L (argonaute 2, RISC catalytic component L homeolog): part of, IEA; ISS
- dhx9.L (DEAH-box helicase 9 L homeolog): part of, ISS

Genes annotated directly: part of, IEA (5):
- ago2.S (argonaute 2, RISC catalytic component S homeolog)
- tarbp2.S (TARBP2 subunit of RISC loading complex S homeolog)
- ago4.L (argonaute 4, RISC catalytic component L homeolog)
- ago3.L (argonaute 3, RISC catalytic component L homeolog)
- ago1.L (argonaute 1, RISC catalytic component L homeolog)

Identifier: GO:0016442
Synonyms: RNA-induced silencing complex
Parent terms: is a RNAi effector complex
